PMC11033278__F8
Homo sapiens, Harmonizome dataset PFOCR Pathway Figure Associations 2024

PPI interaction network (Pathway Figure Optical Character Recognition, )

Study: PMC11033278
Link: https://pfocr.wikipathways.org/figures/PMC11033278__F8.html
Set type: pathway
Association: protein-pathway associations extracted from figures in published literature
Measurement: association by literature curation

Genes (33):
- ACOT13 (acyl-CoA thioesterase 13)
- ATP6AP2 (ATPase H+ transporting accessory protein 2)
- CBR3 (carbonyl reductase 3)
- COXFA4 (cytochrome c oxidase associated subunit FA4)
- COXFA4L3 (cytochrome c oxidase associated subunit FA4L3)
- FLI1 (Fli-1 proto-oncogene, ETS transcription factor)
- GATA2 (GATA binding protein 2)
- INPP5K (inositol polyphosphate-5-phosphatase K)
- KCNN4 (potassium calcium-activated channel subfamily N member 4)
- MTHFS (methenyltetrahydrofolate synthetase)
- NDUFA12 (NADH:ubiquinone oxidoreductase subunit A12)
- NDUFA3 (NADH:ubiquinone oxidoreductase subunit A3)
- NDUFB10 (NADH:ubiquinone oxidoreductase subunit B10)
- NDUFB3 (NADH:ubiquinone oxidoreductase subunit B3)
- NDUFB4 (NADH:ubiquinone oxidoreductase subunit B4)
- NDUFS3 (NADH:ubiquinone oxidoreductase core subunit S3)
- NDUFV3 (NADH:ubiquinone oxidoreductase subunit V3)
- NME4 (NME/NM23 nucleoside diphosphate kinase 4)
- OPA3 (outer mitochondrial membrane lipid metabolism regulator OPA3)
- PC (pyruvate carboxylase)
- PIGA (phosphatidylinositol glycan anchor biosynthesis class A)
- PYURF (PIGY upstream open reading frame)
- SCO1 (synthesis of cytochrome C oxidase 1)
- SCO2 (synthesis of cytochrome C oxidase 2)
- SFXN3 (sideroflexin 3)
- SLC16A7 (solute carrier family 16 member 7)
- SLC25A24 (solute carrier family 25 member 24)
- SLC25A4 (solute carrier family 25 member 4)
- TCIRG1 (T cell immune regulator 1, ATPase H+ transporting V0 subunit a3)
- TSFM (Ts translation elongation factor, mitochondrial)
- UQCR10 (ubiquinol-cytochrome c reductase, complex III subunit X)
- UQCRQ (ubiquinol-cytochrome c reductase complex III subunit VII)
- ZFPM1 (zinc finger protein, FOG family member 1)
